PRKACG (protein kinase cAMP-activated catalytic subunit gamma)
Homo sapiens, PTMsigDB

Category: kinase substrate sites from in vitro kinase-to-phosphosite screens

Substrates and sites (8):
- NCOR2 (nuclear receptor corepressor 2): S67
- NHSL3 (NHS like 3): S161; T162
- PRKACB (protein kinase cAMP-activated catalytic subunit beta): T245; T249
- RREB1 (ras responsive element binding protein 1): S1167
- SACK1G (scaffolding CK1 anchoring protein G): S362
- SERBP1 (SERPINE1 mRNA binding protein 1): S243
- SRSF10 (serine and arginine rich splicing factor 10): S133
- SRSF6 (serine and arginine rich splicing factor 6): S297
